cell size decreased
Caenorhabditis elegans, WormEnrichr library Phenotype GeneRIF Predicted zscore

Set type: genes predicted for the term from their co-expression with genes already linked to it

Genes (200):
egl-8, plx-2, nep-2, wdfy-3, ptl-1, klc-2, C03A3.2, ceh-18, myrf-2, unc-53, R04E5.8, unc-9, unc-16, mct-3, gap-1, F28C1.3, esyt-2, wdr-62, ptp-3, ilcr-1, dgk-1, itx-1, pgp-10, gpb-1, ncs-2,
miz-1, pat-12, myrf-1, mrp-1, npr-28, rhgf-1, Y15E3A.4, grk-1, aex-3, dre-1, sym-4, lin-2, camt-1, pxn-2, tub-2, gtl-1, lin-17, egl-19, lin-14, vha-9, daf-1, F21D12.3, spc-1, ptp-1, apa-2,
ifo-1, rpm-1, ZC506.1, nhr-21, H11E01.3, zoo-1, nrx-1, vha-16, vab-19, vha-15, nhr-138, lrk-1, gck-4, egl-10, cfi-1, rig-6, srr-4, rga-9, eat-6, jph-1, unc-79, nhr-45, kin-2, hda-4, unc-70,
aat-3, gei-8, kcc-2, kcc-1, bltp-3B, C09F9.2, pde-6, ZC190.4, cdh-1, unc-14, math-4, mca-3, ncx-2, sma-9, dmsr-1, frm-5.1, lev-10, Y39G10AR.11, T23F2.2, crh-2, magi-1, F07A11.4, fbl-1, zfp-1, F32B5.7,
fard-1, let-805, abts-3, hif-1, nkb-1, twk-2, dapk-1, bug-1, rskn-2, lim-9, gei-1, daf-4, ace-2, gon-1, unc-13, vha-4, ppm-2, nhr-119, rpy-1, klp-4, K05F1.6, unc-10, syg-1, Y64G10A.7, frm-3,
rig-3, dnbp-1, nra-4, unc-2, unc-18, fbn-1, scd-1, C34F6.10, ist-1, ver-3, ifb-2, unc-73, pssy-1, kin-29, ifp-1, epi-1, etr-1, F13D2.1, tpa-1, pry-1, mec-1, C18B12.4, jac-1, adah-1, toe-4,
cst-2, pan-1, olrn-1, unc-103, kpc-1, egl-15, lam-2, dgk-5, slo-2, pes-7, mgl-2, fln-2, eef-1A.2, pitp-1, mpz-1, saeg-1, pkc-1, eps-8, rbc-1, cccp-1, vha-11, unc-51, igdb-2, daf-5, gbb-1,
Y75B8A.6, H10E21.5, pde-4, hxk-3, ric-7, lin-59, nhr-71, plc-1, zfh-2, unc-44, dyn-1, fasn-1, tax-6, frm-7, unc-36, unc-80, ZK121.2, bar-1, inx-16, hlh-11, nep-11, tom-1, F35B12.10, slo-1, Y71F9AL.9
